Relations of Homo sapiens SLC40A1 in MSigDB transcription factor motif sets, through Pathway Commons

SLC40A1 has its expression controlled by CEBPA; FOXO4; IRF1; MECOM; SP1.